# regulation of hydrolase activity (GO:0051336)

Organism: Mus musculus
Source: miEAA, GO Annotations indirect mature

microRNAs (3):
- mmu-miR-145a-5p
- mmu-miR-214-3p
- mmu-miR-27a-3p
